# PMC4102598-ppat.1004274.s014.xlsx-Up- Or Down-regulated Gene IDs-Unnamed 11

Organism: Homo sapiens
Source: Enrichr library Rummagene signatures
Set type: gene sets mined from supplementary tables of open-access papers
Resource: https://rummagene.com/

Labelled up (67):
AARS1, ALOX5AP, ANGEL2, ASB9, BAX, BRI3, BSCL2, CCNDBP1, CCNT2, CHTF8, CITED2, CYRIA, DAPK1, DDX60, DERPC, DKK1, ELAVL1, G0S2, GDF15, GNG11, GREM1, HMGA1, HSBP1L1, HSPA1A, IFI35,
IFI44, IFIT1, IFIT1B, IFIT3, IFITM2, IFITM3, IL13RA2, IL6, IL7R, IRF9, ISG15, KDM1B, LSM10, MAD1L1, MEF2D, PARP14, PINK1, PLAC8, PSMC4, RAB13, RBFA, RPL13A, SAA1, SAA2, SCG5,
SECISBP2L, SEMA5A, SERPINB7, SIPA1L3, SLC38A2, SP140, SP140L, SQSTM1, SUN3, SWI5, TMEM139, TMEM45A, TNFSF9, TNPO2, VEGFC, WBP2, ZC3HAV1

Study: PMC4102598
